# Torasemide

Organism: Homo sapiens
Source: DSigDB
Evidence: PubChem bioassay activity

Targets (1):
- CYP3A4 (cytochrome P450 family 3 subfamily A member 4): Potency 12.5893 uM
